PLATELET DISTRIBUTION WIDTH
Homo sapiens, Enrichr library GWAS Catalog 2025

Set type: genes mapped to variants associated with a trait
Resource: https://www.ebi.ac.uk/gwas

Genes (425):
A4GALT, ABCC5, ABO, ACOXL, ACTN1, ADAM33, ADAP1, ADCY5, ADGRF1, ADGRF5, ADRB1, AFAP1L2, AGBL2, AHI1, AKAP13, AKT3, ALG12, ANGPT1, ANKDD1B, ANKRD28, ANKS1A, AP2B1, APOC1, ARHGAP15, ARHGEF15,
ARHGEF3, ARPC2, ARRDC3, ARVCF, ASAP1, ATAD2B, ATG14, ATP5F1B, ATP5F1E, ATXN2, BAK1, BAZ2A, BCL6B, BET1L, BMP2K, BRAT1, BRD3, BRD3OS, BRF1, BRWD1, BTBD2, BTBD7, C2CD5, C4BPA, CABLES1,
CACNA1C, CAMTA1, CAPN12, CAPN14, CAPZA2, CARMIL1, CATSPERB, CAV1, CAVIN1, CCND3, CD226, CEP68, CLDN3, CLN3, CLNS1A, CLPB, COBLL1, COL18A1, COL3A1, COL4A1, COPZ1, COX19, CPS1, CRKL, CRLF3,
CTNNBIP1, CTSZ, CUBN, CUL4A, CUX1, CYFIP1, CYP1A1, DAPK2, DCAF12, DDHD1, DDO, DENND2A, DENND2C, DGAT2, DHPS, DLC1, DLEU7, DNM1, DNM1L, DNM3, DOCK10, DOCK5, DOCK7, DOCK8, DOCK9,
DOK2, DOK6, EDNRA, EEF1AKMT2, EEFSEC, EGF, EGFR, EHD3, EIF2AK4, EIF2B3, ELMO1, ENPP4, ENTPD1, EPB41, EPC1, EPHB4, ERI1, ETV5, EWSR1, EXD3, EXOC3L2, EXOC3L4, EXOC6, F2R, FABP6,
FADS1, FADS2, FAM107B, FAR2, FCER1G, FCGR3A, FGD6, FLT4, FN3K, FOXO3, FXYD5, FYB1, G3BP1, GAA, GAB2, GADD45A, GALNT2, GAPVD1, GCC2, GCSAML, GFI1B, GIPC2, GJD3, GNA12, GNAS,
GP1BA, GP1BB, GP5, GP6, GP9, GRK5, GRTP1, GSE1, GSK3B, H1-6, H4C3, HDAC7, HDAC9, HEMGN, HIVEP2, HLA-B, HLF, HOOK2, HPCAL1, IGF1R, ING5, INPP4B, IQGAP2, ITGA2, ITGA2B,
JADE2, JMJD1C, JMY, KALRN, KCNE4, KCNN4, KCTD17, KIF16B, KIF9, KLF7, KLHL31, LCP1, LDLRAP1, LGALS8, LHFPL2, LIN54, LMAN1L, LNX2, LPL, LPP, LRCH1, LRRC71, LRRK2, LSM4, LTBR,
MACF1, MAMLD1, MARK4, MAVS, MECOM, MEF2C, METTL13, MIA2, MICA, MICALL1, MLH1, MLLT3, MLXIPL, MOV10L1, MTF1, MTPN, MYO9B, NAP1L4, NCK1, NCK2, NCOR2, NDUFAF6, NDUFV2, NELFCD, NEU1,
NFE2, NHERF2, NINJ2, NOL4L, NOS3, NPAS2, NPEPPS, NR3C2, NRIP1, NUP210L, NUP35, NXN, NYNRIN, OR11L1, OSER1, P2RY2, P3H2, PACSIN2, PAK2, PALM2AKAP2, PDIA5, PDS5A, PEAR1, PIF1, PIP5K1B,
PLA2G6, PLCB1, PLCG2, PLEC, PLEK, PLEKHG3, PLEKHO2, PLP2, PLS3, PPARG, PPP1R16B, PPP1R9B, PPP4R1, PRDM16, PRDX2, PRELID3B, PREX1, PRRC2A, PRRC2C, PRTFDC1, PRUNE2, PSMB9, PTPRH, PVR, PYGB,
QKI, RAB10, RAB11FIP3, RAC2, RALB, RAPGEF3, RARB, RASA3, RBM6, RDH13, RFX2, RHCE, RHD, RHOF, RIN2, RIN3, RIPOR3, RMI2, RNF115, RNF145, RNPEPL1, RPN1, RPP14, RSRP1, RSU1,
RTTN, RWDD3, SAMD14, SAV1, SDCCAG8, SEC14L5, SEPTIN11, SEPTIN5, SEPTIN8, SEPTIN9, SETD2, SH2B3, SH2D4B, SH3TC2, SIDT2, SIGLEC5, SIN3A, SIRPA, SIRPB1, SIRPD, SKI, SLC12A7, SLC16A9, SLC24A4, SLC25A11,
SLC39A8, SLC43A3, SLC44A2, SLC4A7, SLC66A3, SLFN14, SMAP2, SMIM12, SNX9, SPACDR, SPINT2, SPTA1, SRP9, SSBP3, ST3GAL4, ST7L, STARD8, STIM1, SUGP1, SUPT20H, SVEP1, SWAP70, SYK, SYNJ2, SYT5,
SYTL4, TAGLN2, TAP2, TBC1D10A, TBC1D5, TBCA, TCF7L1, TCP11L1, TENT5C, TESK2, TFEC, THEMIS2, THRB, TLCD4, TLCD4-RWDD3, TLK1, TLN1, TMCC2, TMEM120B, TMEM131L, TMEM17, TMEM273, TMEM98, TMPRSS6, TNFSF13B,
TNXB, TP53INP1, TPM1, TPM4, TRAF2, TRANK1, TRDMT1, TRIM33, TRIM58, TRMO, TSPAN9, TTYH3, TUBA1C, TUBA4A, TUBA4B, TUBB1, TXK, UBE2O, USP15, USP49, USP7, VAMP5, VAV1, VEGFA, VMP1,
VPS9D1, VWA7, WAS, WASF3, WBP2NL, WEE1, WIPF1, XPO7, ZBTB10, ZCWPW1, ZDHHC14, ZFPM1, ZFPM2, ZMAT3, ZMIZ1, ZMYND8, ZNF211, ZNF280D, ZNF333, ZNF496, ZNF710, ZNF831, ZNG1A, ZPR1, ZZEF1
